Organism: Homo sapiens
Source: MSigDB 2026.2.Hs, GO biological process

Members (16):
TTN ACTC1 TCAP FHOD3 PDGFRA MYL2 NRAP NEBL PROX1 ADPRHL1 OBSL1 CSRP3 NEB SMAD4 PDGFRB MYLK3

Gene list: GOBP_CARDIAC_MYOFIBRIL_ASSEMBLY
cardiac myofibril assembly
Exact source: GO:0055003
